Organism: Homo sapiens
Source: DisGeNET, all sources
Class: Finding

Score 0.1 to 0.3 (7):
GNS GUSB HYAL1 IDS NAGLU SGSH HGSNAT

Disease: Heparan sulfate excretion in urine
UMLS: C1854827
